# Ldb3

Organism: Mus musculus
Source: miEAA, miRTarBase mature

microRNAs (6):
- mmu-miR-466i-3p
- mmu-miR-466f-3p
- mmu-miR-466m-3p
- mmu-miR-466o-3p
- mmu-miR-362-3p
- mmu-miR-329-3p
